Organism: Saccharomyces cerevisiae S288C
Source: Gene Ontology annotations
Aspect: biological process
Evidence codes: IBA biological aspect of ancestor; IDA direct assay; IEA electronic annotation; IMP mutant phenotype; IPI physical interaction

Genes annotated directly (9):
- RAD57 (putative DNA-dependent ATPase RAD57): involved in, IPI with RAD55 PMID:11459983; IBA
- SHU1 (Shu1p): involved in, IMP PMID:23575680
- RAD51: involved in, IBA
- CSM2 (Csm2p): involved in, IMP PMID:23575680
- PSY3 (Psy3p): involved in, IMP PMID:23575680
- RAD52: involved in, IDA PMID:11459983; IEA
- RAD55 (putative DNA-dependent ATPase RAD55): involved in, IMP PMID:11459983; IMP PMID:12887906; IMP PMID:14765116
- SHU2 (Shu2p): involved in, IMP PMID:23575680
- DMC1: involved in, IBA

Further genes annotated to more specific terms (3):
MEI5 RFA1 SAE3

GO term: DNA recombinase assembly
The aggregation, arrangement and bonding together of strand exchange proteins (recombinases) into higher order oligomers on single-stranded DNA.
Identifier: GO:0000730
Synonyms: Rad51 nucleoprotein filament formation
Parent terms: is a protein-DNA complex assembly; is a DNA repair complex assembly; part of double-strand break repair via synthesis-dependent strand annealing
Child terms with annotated genes: meiotic DNA recombinase assembly (5)
